# HES6 (hes family bHLH transcription factor 6)

Organism: Homo sapiens
Source: RegNetwork

Targets (5):
ASCL1, CSNK2A1, HES1, HTR1A, TLE1
